Organism: Homo sapiens
Source: DGIdb

Targets (4):
- CDK2 (cyclin dependent kinase 2): TTD
- ADRB3 (adrenoceptor beta 3): TTD
- CDK5 (cyclin dependent kinase 5): TTD
- CDK1 (cyclin dependent kinase 1): TTD

Compound: L-751250
